sensory perception
Mus musculus, Gene Ontology annotations

The series of events required for an organism to receive a sensory stimulus, convert it to a molecular signal, and recognize and characterize the signal. This is a neurological process.

Identifier: GO:0007600
Parent terms: is a nervous system process
Child terms with annotated genes: sensory perception of chemical stimulus (1449); proprioception (6); sensory perception of pain (96); sensory processing (2); detection of stimulus involved in sensory perception (1301); sensory perception of temperature stimulus (43); sensory perception of light stimulus (147); sensory perception of mechanical stimulus (317); equilibrioception (9); sensory perception of itch (17)
Aspect: biological process
Further genes annotated only to more specific terms: 1968
Evidence codes: IBA biological aspect of ancestor; IEA electronic annotation; IMP mutant phenotype

Genes annotated directly (5):
- Arr3 (arrestin 3, retinal): involved in, IBA
- Arrb1 (arrestin, beta 1): involved in, IBA
- Myo7a (myosin VIIA): acts upstream of or within, IMP PMID:11162241
- Sag (S-antigen, retina and pineal gland (arrestin)): involved in, IBA
- Ulk4 (unc-51-like kinase 4): acts upstream of or within, IMP PMID:35522199

Genes annotated directly: involved in, IEA (6):
- Bbs4 (Bardet-Biedl syndrome 4)
- Nxnl2 (nucleoredoxin-like 2)
- Pou4f1 (POU domain, class 4, transcription factor 1)
- Pou4f2 (POU domain, class 4, transcription factor 2)
- Pou4f3 (POU domain, class 4, transcription factor 3)
- Ttc8 (tetratricopeptide repeat domain 8)
